Organism: Homo sapiens
Source: ChEA3 tissue library, lymphatic
Content: genes co-expressed with the factor in samples of this tissue

Co-expressed genes (300):
CTA-276O3.4, OCLM, RP11-478C6.4, AL132640.1, AC107081.1, RP11-712B9.6, AC004824.1, AC004824.2, MTRNR2L7, AC131263.1, AKR1B10P2, MTCO2P2, GJB2, RP3-453I5.2, SRSF12, RNF111, RP11-253I19.4, AC073657.1, AP000936.1, COX7CP1, AC011742.3, PTH2R, ZNF280C, RP1-223H12.5, CTB-20D2.1,
RP11-182I10.1, RP11-792A8.3, RPS17P5, AC007347.1, RP11-46H11.2, OTUD4, RP11-201O14.2, TNFAIP6, AC008914.1, RP11-62J1.3, ABCB11, AL353662.1, AL596220.1, CLEC9A, ALOX12P1, ZFP69B, NONOP2, NSRP1P1, TRAJ4, MTRNR2L5, AC010522.1, RP11-109N23.5, CD44, PPP1R13B, RP11-491H9.4,
ATP13A3, SIPA1L1, ZBTB21, NFKB1, TENT4B, OR7E115P, TRAJ30, PABPC1P3, AL590762.11, CYP2B7P, IGKV1D-16, BTRC, PPM1D, RP11-1113L8.6, RP11-573M3.3, RP11-829H16.5, BACH1, RHOT1, RP11-417N10.5, TPM4P1, RP11-544M22.3, EBAG9P1, CDH10, RPL21P123, GDPD4,
RP13-130D24.1, TRAJ17, RPS20P15, KLF3P1, RP5-1073F15.1, AP000662.9, SLC22A9, RP4-673D20.5, MIPEPP1, RP11-588L15.1, ARFGEF2, ARHGAP19-SLIT1, RP11-1109M24.14, RP11-77K12.7, RP11-15P13.1, MTRNR2L6, AC016894.1, RP11-142L1.3, RBBP8P1, CYCSP32, AC062016.2, MTNR1B, GLIS3, RP11-428L21.2, HNRNPA1P68,
RP11-300D11.3, TBX4, CTB-10G5.1, NDUFA8P1, RPL26P35, RP11-109M19.4, KIAA0753, SCGB3A2, IFNA5, SDHDP2, LTV1P1, MYL12BP2, IGKV3D-20, RP11-378G13.2, OR52U1P, LHX4, FAM221B, AL645728.1, AC013267.1, HNRNPA1P3, MKI67P1, EIF2S2P5, STK31, UPF3AP3, STC1,
BNIP3P27, RP3-425C14.6, RP11-807E13.2, KDM7A, ZNF519P4, MTATP8P2, AANAT, PIAS1, NECAP1, MTRNR2L13, CTBP2P4, RP11-883G10.1, TUBB4BP2, SLC18A1, CTD-2623N2.3, PXT1, CLN6, PNPLA5, SNRPGP4, CTD-3116E22.6, CYCSP55, ATXN2, RP11-212D19.5, CH17-60O17.11, IGHVII-44-2D,
AL022397.1, RP3-391O22.3, RPL35P2, CTD-2349B8.1, LIX1, MTND3P1, RP11-708L7.9, VWA3B, AC006195.2, RPL7L1P10, RP11-114G11.3, ZNF284, RPS3P2, RBMY2FP, TLK1, UBE2CP2, RP11-314N13.10, KRT8P34, RAB7B, AL355480.2, PIWIL2, MTRNR2L11, PSMD10P1, NSD3, AP001258.5,
HMGN1P36, AC004953.1, RPL12P18, CD207, STX8P1, MTND4P23, RP11-545M17.2, CCNI, LRRC8C, IGKV3-20, MYL7, RP11-96O20.4, HTR3B, FAM197Y6, OR8S1, GABRB2, FAM197Y2, TRAJ8, GPBP1L1, PLSCR2, RP3-342P20.2, RP4-631H13.6, RP11-420K14.3, CHST10, GS1-124K5.10,
SUN3, CEP192, VEZF1, RP11-603J24.9, ART1, MXD1, CTC-454I21.3, NECTIN4-AS1, RPS4XP14, RP5-837O21.2, RPL23AP35, FAM228A, FRMD7, CCDC62, MGAT4EP, HIVEP2, GIT1, CTC-308K20.4, RP11-383F6.1, RP1-27O5.3, AC079248.1, OR10AE1P, TPP1, RP1-37M3.8, RP11-29H23.5,
POU5F1P6, IGKJ5, PNO1, AKR1D1, TRAJ3, PAPOLG, BCLAF1P2, TRAJ10, RP11-406H23.5, RP11-393I2.2, PRMT8, MTRNR2L8, PLEKHA1, PIK3CB, AC008522.1, RP11-462B18.1, CTHRC1P1, SCAF4, RP11-692M12.5, PNLIPP1, FAM193A, AMBN, RMP64, GAPDHP62, CTBP2P6,
COX15, RP11-684B2.3, IGKV3D-7, IL1B, RPL34P6, ZNF365, RP11-30L15.4, ACRBP, FAM9B, CABLES2, RP11-383J24.2, RPS15AP10, BCL2L12, MTRNR2L10, DUOXA2, AGGF1P8, IGSF9B, AC005086.2, UBE2R2, MTRNR2L2, RP11-718B12.5, CDC42P4, CNTN6, NIPBL, TCP11L1,
AMT, ZNF677, ZG16, GRM6, AC008746.5, DYRK1A, CD55, SPEN, TEX10, CCR7, RP3-468K18.6, AC138645.1, PABPC1P1, C11orf87, HMGN1P3, EREG, DNAI3, NDUFB5P1, PAPPA, ENPP7P8, CCDC160, NUCLEOLINP1, CTC-435M10.3, CHRNB3, UBE3D

Transcription factor: PBX3 (PBX homeobox 3)
